lipid tube (GO:0060987)
Homo sapiens, miEAA, GO Annotations indirect mature

microRNAs (1):
- hsa-miR-335-5p
